Organism: Homo sapiens
Source: SMPDB, Enrichment Map gene sets

Genes (1):
rplS

Pathway: Streptomycin Action Pathway
Identifier: SMP0000259
